mitochondrial ribosomal large subunit rRNA binding
Canis lupus familiaris, Gene Ontology annotations

Binding to a mitochondrial large ribosomal subunit RNA (LSU rRNA).

Identifier: GO:1990400
Synonyms: mitochondrial LSU rRNA binding
Parent terms: is a large ribosomal subunit rRNA binding
Aspect: molecular function
Evidence codes: IEA electronic annotation

Genes annotated directly (1):
- RPUSD4 (RNA pseudouridine synthase D4): enables, IEA
